COV362 OVARY TenPx03
Homo sapiens, Enrichr library CCLE Proteomics 2020

Set type: proteins with high abundance in a cell line or tissue by mass spectrometry
Resource: https://portals.broadinstitute.org/ccle

Genes (111):
- QTMAN (queuosine-tRNA mannosyltransferase)
- STRA6 (signaling receptor and transporter of retinol STRA6)
- MX2 (MX dynamin like GTPase 2)
- NOS1 (nitric oxide synthase 1)
- MX1 (MX dynamin like GTPase 1)
- PRPF40B (pre-mRNA processing factor 40B)
- DNER (delta/notch like EGF repeat containing)
- TMEM65 (transmembrane protein 65)
- OAS2 (2'-5'-oligoadenylate synthetase 2)
- TSKU (tsukushi, small leucine rich proteoglycan)
- HPF1 (histone PARylation factor 1)
- S100A6 (S100 calcium binding protein A6)
- DAAM2 (dishevelled associated activator of morphogenesis 2)
- TMEM14C (transmembrane protein 14C)
- RARRES2 (retinoic acid receptor responder 2)
- PEX10 (peroxisomal biogenesis factor 10)
- SRGAP3 (SLIT-ROBO Rho GTPase activating protein 3)
- TMEM205 (transmembrane protein 205)
- RFT1 (RFT1 glycolipid translocator homolog)
- BMERB1 (bMERB domain containing 1)
- CMTM7 (CKLF like MARVEL transmembrane domain containing 7)
- VEPH1 (ventricular zone expressed PH domain containing 1)
- ZMYM6 (zinc finger MYM-type containing 6)
- ME3 (malic enzyme 3)
- UBE2H (ubiquitin conjugating enzyme E2 H)
- COG6 (component of oligomeric golgi complex 6)
- RAB1A (RAB1A, member RAS oncogene family)
- KLHL14 (kelch like family member 14)
- PTGIS (prostaglandin I2 synthase)
- IFIT2 (interferon induced protein with tetratricopeptide repeats 2)
- DHCR24 (24-dehydrocholesterol reductase)
- EFHD2 (EF-hand domain family member D2)
- S100A4 (S100 calcium binding protein A4)
- ARHGEF17 (Rho guanine nucleotide exchange factor 17)
- MSMO1 (methylsterol monooxygenase 1)
- SNCB (synuclein beta)
- DCAF8 (DDB1 and CUL4 associated factor 8)
- TREX1 (three prime repair exonuclease 1)
- HERC5 (HECT and RLD domain containing E3 ubiquitin protein ligase 5)
- CYBC1 (cytochrome b-245 chaperone 1)
- UGT2B7 (UDP glucuronosyltransferase family 2 member B7)
- RAB3D (RAB3D, member RAS oncogene family)
- CLGN (calmegin)
- REEP2 (receptor accessory protein 2)
- IFIT3 (interferon induced protein with tetratricopeptide repeats 3)
- GLS (glutaminase)
- RCN1 (reticulocalbin 1)
- IFIT1 (interferon induced protein with tetratricopeptide repeats 1)
- MFGE8 (milk fat globule EGF and factor V/VIII domain containing)
- RIGI (RNA sensor RIG-I)
- RAB3A (RAB3A, member RAS oncogene family)
- CCNB3 (cyclin B3)
- PAQR4 (progestin and adipoQ receptor family member 4)
- SYT11 (synaptotagmin 11)
- CD93 (CD93 molecule)
- CNTRL (centriolin)
- OASL (2'-5'-oligoadenylate synthetase like)
- FAM171A2 (family with sequence similarity 171 member A2)
- ADD2 (adducin 2)
- HS6ST1 (heparan sulfate 6-O-sulfotransferase 1)
- DCDC2 (doublecortin domain containing 2)
- C19orf44 (chromosome 19 open reading frame 44)
- AHNAK2 (AHNAK nucleoprotein 2)
- FKBP2 (FKBP prolyl isomerase 2)
- SNX9 (sorting nexin 9)
- MEIS1 (Meis homeobox 1)
- LMNA (lamin A/C)
- SMTNL1 (smoothelin like 1)
- NLGN1 (neuroligin 1)
- TMEM192 (transmembrane protein 192)
- IFI44 (interferon induced protein 44)
- WASH6P (WASP family homolog 6, pseudogene)
- DNAH11 (dynein axonemal heavy chain 11)
- MYH4 (myosin heavy chain 4)
- SAYSD1 (SAYSVFN motif domain containing 1)
- UCHL1 (ubiquitin C-terminal hydrolase L1)
- CDH7 (cadherin 7)
- RCE1 (Ras converting CAAX endopeptidase 1)
- SVIL (supervillin)
- DDX60 (DExD/H-box helicase 60)
- NR0B1 (nuclear receptor subfamily 0 group B member 1)
- SP110 (SP110 nuclear body protein)
- ECSCR (endothelial cell surface expressed chemotaxis and apoptosis regulator)
- TMOD1 (tropomodulin 1)
- CTC1 (CST telomere replication complex component 1)
- DKK3 (dickkopf Wnt signaling pathway inhibitor 3)
- ARMCX1 (armadillo repeat containing X-linked 1)
- CD200 (CD200 molecule)
- ABCC6 (ATP binding cassette subfamily C member 6)
- GLUD1 (glutamate dehydrogenase 1)
- COL25A1 (collagen type XXV alpha 1 chain)
- CCN3 (cellular communication network factor 3)
- THY1 (Thy-1 cell surface antigen)
- CCDC6 (coiled-coil domain containing 6)
- FBXL6 (F-box and leucine rich repeat protein 6)
- ISG15 (ISG15 ubiquitin like modifier)
- CYB5R2 (cytochrome b5 reductase 2)
- SQSTM1 (sequestosome 1)
- SFRP4 (secreted frizzled related protein 4)
- FABP3 (fatty acid binding protein 3)
- CGNL1 (cingulin like 1)
- TNFRSF13B (TNF receptor superfamily member 13B)
- PLCD3 (phospholipase C delta 3)
- FGD1 (FYVE, RhoGEF and PH domain containing 1)
- CARNMT1 (carnosine N-methyltransferase 1)
- ECI1 (enoyl-CoA delta isomerase 1)
- TLL2 (tolloid like 2)
- ZBTB20 (zinc finger and BTB domain containing 20)
- CRIP1 (cysteine rich protein 1)
- PLXNA3 (plexin A3)
- SERPINH1 (serpin family H member 1)
